microRNA: mmu-miR-6903-3p
Species: Mus musculus
Database: DIANA-TarBase v9

Targets supported by HITS-CLIP (1):
U2af2
